Relations of Homo sapiens CTSH in curated interaction databases, through Pathway Commons

CTSH interacts with AIRE (IntAct/BioGRID) [PMID 28514442, 33961781]; APTX (BioGRID) [PMID 33961781]; ATN1 (IntAct) [PMID 32814053]; ATP6AP2 (BioGRID) [PMID 33961781]; BGLAP (HPRD) [PMID 9076588]; BPNT1 (IntAct/BioGRID) [PMID 28514442]; CANX (BioGRID) [PMID 35271311]; CCDC103 (IntAct/BioGRID) [PMID 28514442, 33961781]; CCNC (BioGRID) [PMID 33961781]; CCR1 (BioGRID) [PMID 33961781]; CREM (BioGRID) [PMID 35227662]; CST1 (IntAct/BioGRID) [PMID 28514442, 33961781]; CST3 (BioGRID) [PMID 33961781]; CST5 (BioGRID) [PMID 33961781]; CSTA (BIND/BioGRID/HPRD) [PMID 12581647, 33961781]; CSTB (BioGRID/HPRD) [PMID 11514663, 33961781]; CTSL (IntAct/BioGRID) [PMID 26186194, 28514442, 33961781]; DNAJA2 (BioGRID) [PMID 33961781]; DYNC1H1 (IntAct) [PMID 32814053]; E2F6 (BioGRID) [PMID 33961781]; EMC4 (BioGRID) [PMID 33961781]; ERCC3 (BioGRID) [PMID 33961781]; FAM153B (BioGRID) [PMID 33961781]; GABPA (BioGRID) [PMID 33961781]; HES4 (BioGRID) [PMID 33961781].
CTSH interacts with HSPD1 (IntAct/BioGRID) [PMID 28514442]; IFNA4 (BioGRID) [PMID 33961781]; IGF2R (BioGRID) [PMID 33961781]; KLK6 (IntAct) [PMID 32814053]; KNG1 (BioGRID) [PMID 33961781]; LDHA (BioGRID) [PMID 35831314]; MMRN1 (IntAct/BioGRID) [PMID 26186194, 28514442, 33961781]; MRM1 (BioGRID) [PMID 33961781]; NONO (IntAct/BioGRID) [PMID 28514442]; NT5C1A (BioGRID) [PMID 33961781]; NUDT3 (BioGRID) [PMID 33961781]; PCP4 (BioGRID) [PMID 33961781]; PFDN5 (BioGRID) [PMID 33961781]; POC5 (IntAct/BioGRID) [PMID 28514442, 33961781]; PRG2 (BioGRID) [PMID 33961781]; PRSS16 (BioGRID) [PMID 33961781]; PTDSS1 (BioGRID) [PMID 33961781]; RHBDD1 (BioGRID) [PMID 33961781]; RIPPLY3 (BioGRID) [PMID 33961781]; SARAF (BioGRID) [PMID 33961781]; SF3A1 (IntAct/BioGRID) [PMID 28514442]; SFTPB (HPRD) [PMID 14766755]; SH2D3A (BioGRID) [PMID 33961781]; SLC25A41 (IntAct/BioGRID) [PMID 26186194, 28514442, 33961781]; SLCO6A1 (IntAct/BioGRID) [PMID 28514442, 33961781].
CTSH interacts with ST7 (BioGRID) [PMID 33961781]; STX17 (BioGRID) [PMID 33961781]; TBC1D22B (IntAct/BioGRID) [PMID 28514442, 33961781]; TCTN3 (IntAct/BioGRID) [PMID 26186194, 28514442]; TEFM (BioGRID) [PMID 33961781]; TRIM41 (BioGRID) [PMID 33961781]; TSPAN6 (BioGRID) [PMID 33961781]; UQCRFS1 (BioGRID) [PMID 33961781]; USP53 (BioGRID) [PMID 35654790]; VCAM1 (IntAct) [PMID 22623428]; VWA3B (BioGRID) [PMID 33961781]; XRN1 (BioGRID) [PMID 15231747]; ZIC1 (IntAct/BioGRID) [PMID 28514442, 33961781]; ZNF154 (BioGRID) [PMID 33961781].